Organism: Rattus norvegicus
Source: Rat Genome Database disease ontology annotations
Evidence codes: ISO sequence orthology

Genes annotated directly (1):
- Ugp2 (UDP-glucose pyrophosphorylase 2): ISO from ClinVar PMID:25741868

Disease: punctate epithelial keratoconjunctivitis
Identifier: DOID:12197
Synonyms: punctate keratitis; Thygeson's superficial punctate keratitis; Thygeson superficial punctate keratitis
Parent terms: is a superficial keratitis; is a keratoconjunctivitis
